GO term: negative regulation of mature B cell apoptotic process
Species: Mus musculus
Database: Gene Ontology annotations
Description: Any process that stops, prevents, or reduces the frequency, rate, or extent of mature B cell apoptotic process.
Identifier: GO:0002906
Synonyms: down regulation of mature B cell apoptosis; down-regulation of mature B cell apoptosis; downregulation of mature B cell apoptosis
Parent terms: is a negative regulation of B cell apoptotic process; is a regulation of mature B cell apoptotic process
Regulates: negatively regulates mature B cell apoptotic process
Aspect: biological process
Evidence codes: IDA direct assay; IEA electronic annotation; IMP mutant phenotype; ISO sequence orthology; ISS sequence or structural similarity

Genes annotated directly (5):
- Ada (adenosine deaminase): acts upstream of or within, IMP (negatively regulates mature B cell apoptotic process) PMID:14607964
- Bcl10 (B cell leukemia/lymphoma 10): involved in, ISS; IEA; ISO
- Cd44 (CD44 antigen): involved in, IDA PMID:18056708
- Cd74 (CD74 antigen (invariant polypeptide of major histocompatibility complex, class II antigen-associated)): involved in, IMP PMID:18056708
- Mif (macrophage migration inhibitory factor (glycosylation-inhibiting factor)): involved in, IDA PMID:18056708
